Gene set: hsa-miR-4715-5p
Species: Homo sapiens
Database: Harmonizome dataset TargetScan Predicted Conserved microRNA Targets
Link: http://www.targetscan.org/cgi-bin/targetscan/vert_70/targetscan.cgi?mirg=hsa-miR-4715-5p
Set type: microRNA
Association: target gene-microRNA associations predicted using conserved miRNA seed sequences
Measurement: association by computational motif search

Genes (124):
CPEB2, NKTR, SMAD4, PPP3R1, PHKB, UCK2, NAGPA, DYRK1A, ARID5B, ARHGAP19, CPD, F9, CNN3, SEC62, POLI, NPAS4, CNOT6L, NKRF, COL19A1, MRTFB, UBE2G1, SAMD12, LARP1, ICA1L, HOOK3,
DNAJB11, C4orf46, JMY, STK36, PAPOLA, LIMCH1, PIK3R3, TBC1D4, PCLO, BLOC1S5, PFKM, DLGAP4, NPTX1, PHF19, GPC6, AGO3, SOX11, PLPPR4, SEC14L2, MMD, HEATR1, RDH10, RNF152, CYCS, TRIQK,
CFL1, PDE8A, SLC39A10, CTNND1, FRS2, ZFHX4, ST7, BNC2, ARHGEF12, ADAT2, CHD7, STXBP5L, SAR1B, ANAPC16, SKAP2, RIMS2, FNTA, ACSL4, FOXP2, SLC35E4, HMGCL, ATG9A, HIP1, TTYH3, STX17,
HOXC5, CASKIN2, DCUN1D4, TCF4, GJA5, CELSR2, CHTF8, POU3F1, LDHA, MCL1, SLC25A53, KPNA1, MYO10, KPRP, ABHD4, ADAM19, ZDHHC22, MAP2K4, LIN28A, ATAD1, CBX5, GFAP, NOVA1, IPO9, DCAF15,
RAP1GAP2, ZDHHC21, SLC2A4, PPP1CB, PLEKHA8, ATRNL1, SLC6A20, TET3, PRTG, MAML3, LPP, PAX7, ITCH, NSD1, CTIF, SCRT1, BICD2, DCLK1, RNF40, ZBTB38, PTGR3, NFIX, FOSB, INO80D
